Set: TG(15:0/18:4(6Z,9Z,12Z,15Z)/24:0)
Species: Homo sapiens
Database: Harmonizome dataset HMDB Metabolites of Enzymes
Link: http://www.hmdb.ca/metabolites/HMDB43661
Set type: metabolite
Association: protein-metabolite associations by manual literature curation
Measurement: association by literature curation

Genes (34):
SLC27A1, PLB1, P4HB, CPT1B, CD36, APOA1, MOGAT1, LPL, LIPG, MOGAT2, PNLIPRP2, LIPC, APOC3, LIPF, CPT2, APOA5, PNPLA3, CETP, MGLL, CES1, LIPE, APOE, PNLIPRP1, APOB, MOGAT3,
PNPLA4, MTTP, CPT1A, PNLIP, DGAT1, CEL, APOA4, LIPA, DGAT2
